Gene set: phosphatidylinositol kinase activity
Species: Homo sapiens
Database: Harmonizome dataset GO Molecular Function Annotations 2023
Description: Catalysis of the reaction: ATP + a phosphatidylinositol = ADP + a phosphatidylinositol phosphate. (Gene Ontology, GO_0052742)
Link: http://amigo.geneontology.org/amigo/term/GO:0052742
Set type: molecular function
Association: gene-molecular function associations from curated gene annotations
Measurement: association by literature curation

Genes (17):
- ATM (ATM serine/threonine kinase)
- PI4K2A (phosphatidylinositol 4-kinase type 2 alpha)
- PI4K2B (phosphatidylinositol 4-kinase type 2 beta)
- PI4KA (phosphatidylinositol 4-kinase alpha)
- PI4KB (phosphatidylinositol 4-kinase beta)
- PIK3C2A (phosphatidylinositol-4-phosphate 3-kinase catalytic subunit type 2 alpha)
- PIK3C2B (phosphatidylinositol-4-phosphate 3-kinase catalytic subunit type 2 beta)
- PIK3C2G (phosphatidylinositol-4-phosphate 3-kinase catalytic subunit type 2 gamma)
- PIK3C3 (phosphatidylinositol 3-kinase catalytic subunit type 3)
- PIK3CA (phosphatidylinositol-4,5-bisphosphate 3-kinase catalytic subunit alpha)
- PIK3CB (phosphatidylinositol-4,5-bisphosphate 3-kinase catalytic subunit beta)
- PIK3CD (phosphatidylinositol-4,5-bisphosphate 3-kinase catalytic subunit delta)
- PIK3CG (phosphatidylinositol-4,5-bisphosphate 3-kinase catalytic subunit gamma)
- PIK3R3 (phosphoinositide-3-kinase regulatory subunit 3)
- PIKFYVE (phosphoinositide kinase, FYVE-type zinc finger containing)
- PIP5K1A (phosphatidylinositol-4-phosphate 5-kinase type 1 alpha)
- PIP5K1B (phosphatidylinositol-4-phosphate 5-kinase type 1 beta)
